Disease: progeroid and marfanoid aspect-lipodystrophy syndrome
Species: Homo sapiens
Database: GenCC gene-disease validity submissions
Identifier: MONDO:0014831

Genes (1):
- FBN1 (fibrillin 1): moderate (autosomal dominant, Ambry Genetics); strong (autosomal dominant, Labcorp Genetics (formerly Invitae)) PMID:20979188 PMID:21594992; supportive (autosomal dominant, Orphanet) PMID:21594992 PMID:21594993
